L-serine biosynthetic process
Drosophila melanogaster, Gene Ontology annotations

The chemical reactions and pathways resulting in the formation of L-serine.

Identifier: GO:0006564
Synonyms: L-serine anabolism; L-serine biosynthesis; L-serine formation; L-serine synthesis
Parent terms: is a L-serine metabolic process; is a serine family amino acid biosynthetic process; is a proteinogenic amino acid biosynthetic process
Aspect: biological process
Evidence codes: IBA biological aspect of ancestor; IEA electronic annotation; IMP mutant phenotype; ISS sequence or structural similarity

Genes annotated directly (3):
- aay (astray): involved in, IMP PMID:29915051; IEA; IBA
- CG11899 (uncharacterized protein): involved in, IEA; ISS; IBA
- CG6287 (uncharacterized protein): involved in, ISS
